hsa-miR-4778-3p
Homo sapiens, Harmonizome dataset TargetScan Predicted Nonconserved microRNA Targets

Link: http://www.targetscan.org/cgi-bin/targetscan/vert_70/targetscan.cgi?mirg=hsa-miR-4778-3p
Set type: microRNA
Association: target gene-microRNA associations predicted using nonconserved miRNA seed sequences
Measurement: association by computational motif search

Genes (638):
ARL13B, TNIP1, IL36G, APBB2, SCNN1G, EFCAB14, ZNF175, STON1-GTF2A1L, TMEM132C, ZNF597, CDC42BPB, ZNF718, MYOCD, CDC42SE2, MROH9, TMEM17, HOXC8, USP13, ATF6, TXNL4B, ZBTB39, KCNMB2, SLITRK6, ENSA, TMEM51,
MED30, KDM4C, PALMD, CRISP2, SMIM43, TMPRSS11E, PRKACB, BCCIP, GRSF1, SLC49A4, CDH9, FBXO11, CACNA1A, CCDC87, CALHM1, ZNF43, FAM78A, NIPAL1, TP53BP2, GLRX2, SERINC3, TEX11, DENND4A, CELF4, HLA-DQA2,
RTN3, ATP2B4, CAVIN2, CLEC7A, LYRM1, ENPEP, CCDC110, ZNF474, ABITRAM, MS4A8, BICC1, DYNC2LI1, MAGEB1, HMHB1, RBMS3, TRIM37, FAM81B, USP46, ZFP3, OCA2, UBA2, RBM47, C14orf119, QTRT2, PARP4,
SPG11, NFIC, TEX56P, MMP10, ZNF687, CHD6, PAPPA2, BSPRY, C1orf226, ATP7A, CPM, ZNF658, IGDCC3, KCNMA1, IL3RA, SATB2, RTN4, SLC25A21, SRP19, AMPD3, CD36, ACSL3, RHOU, PAX8, ZC3H13,
CBLN4, ACKR4, COL6A3, NFIX, PERP, TRMT5, FBXW7, BDP1, AWAT1, ACSM6, SH3RF1, ATF3, PRRG4, CLDN8, ETFBKMT, SH3TC2, CCT4, CCL16, PIK3AP1, RILPL1, GRIN2A, GNAL, PLK2, WRN, SMAD3,
LOC389831, PLXDC2, TNS4, SLU7, MAP4K5, MED19, VSIG10L, LIMK2, FGF2, TMF1, TFG, HBEGF, UCP3, CARD8, TMTC1, EPHA5, TSPAN5, ALG1, FAM241A, KLF17, C21orf91, C9, CD55, LSM14A, RANBP3L,
PPM1K, RTL5, KDSR, NRIP2, NIPA1, PDGFC, FPGS, SAMD9, IL1R1, RTL3, MGAM, PROP1, CEACAM6, UNC80, KIF9, SBSPON, ZNF19, SYT6, DMRTB1, VCAN, ZNF547, TAGLN, CMPK1, CCNE2, GALNT6,
CLLU1-AS1, SCUBE3, ARHGEF38, PHLDB1, C17orf100, POTEC, ZNF564, DLG1, NCAPG, ARID5A, ATCAY, RAPH1, FGFBP2, DHRS2, RANBP17, BMERB1, SIAE, ERRFI1, LRP6, FZD1, DOP1B, SC5D, ABTB3, RHBDL2, TCEA3,
TMEM176A, BTNL3, CUL4A, GOSR1, RNF217, GCLM, MCM9, TMEM67, IL15RA, ULK1, PJA2, NLRC3, PLEKHM3, GIN1, SAMD8, MFAP3, PTPRK, ZSCAN5A, EHF, ZNF558, SRSF2, NOC3L, STAM2, MAB21L4, IARS2,
PABPC5, MAP4K4, HEYL, FAM13A, CLDN18, SGMS1, GCA, FCGBP, LILRB2, SLC20A1, GTF2H2C, LGR4, LONRF1, ASPH, NFATC3, B3GALT2, FHIP1A, BMF, FRMD5, PALLD, ASB4, HSPA5, CCDC148, PRDM7, HSH2D,
ZNF100, PYROXD2, GTF2H2C_2, TMEM39A, ARHGAP9, PARPBP, NSUN7, KLF7, ARFGEF1, RELCH, KLHL8, MEGF8, APOL3, MYF5, EDN3, POMT2, PNN, KLF5, ADRA2A, ABCA10, GTF2H2, SCN11A, EPB41L5, ZNF764, C3orf80,
TATDN3, ACTA1, AQP5, TAF1D, ANKLE2, SPATA16, ATE1, PIK3CG, IL1A, ELK4, PURG, ABCB10, KRT74, GNAO1, IRX2-DT, RPL28, ADAM9, RFXAP, MPZL2, GEMIN5, ANKRD17, PRPF4, NTRK2, HERC5, PRPSAP1,
SIX6, ANGPTL4, GCNT1, SPG21, RTKN2, RFTN1, SOX11, EPCAM, PSMB8, RRP36, MTARC1, ZNF568, ENPP5, TMCO1, DNM3, AUTS2, NCOA1, CCR2, CENPBD1P, SNX3, CDK6, SEC61B, MAF, TMCO4, PAGR1,
TDRD6, CDC14A, IRS2, MUC21, FRYL, ROR1, FYB1, TCOF1, NGRN, PCDH17, ACSM2A, PDE5A, GAD1, KANSL2, ZNF768, NPY2R, CASZ1, ZNF426, HOXB4, WDR48, CLASP2, MICU3, CDV3, PSTPIP2, MIS12,
PKP2, CYC1, ADCYAP1, FADS1, NR2E3, ISM1, SKIL, TRIM9, RNF112, TNFSF13B, ANKRD6, KDR, CRNN, HOOK1, SLC66A1LP, CCKAR, DDHD1, TOR1AIP1, SYBU, CYP2U1, PAG1, NDUFA10, SPANXN5, ZNF280C, IFT22,
LTBP2, GNAI3, WDFY3, BTF3, MAGI3, RASSF4, ATP8B3, IGSF11, PHYH, ABHD10, ANKRD10, IGSF10, CREM, COX15, LGI2, NR5A2, ANKRD37, OTUD6B, BBS10, MIR1915HG, ARL14EP, EIF3J, RAG1, MSI2, GNRHR,
LARP4, TMPRSS11F, ARHGAP17, AAR2, FAM219B, MYOZ2, ZNF540, LMX1A, SRSF8, ZNF507, SPTLC2, SMCO1, CYP7B1, DPP9, TXK, ZNF317, MAGEB18, TNPO3, EIF3I, ANKRD22, IREB2, PEDS1-UBE2V1, NMD3, FBXO32, SLC5A12,
STK26, ZNF639, UBE2V1, LOC100130357, GDNF, PHKA1, OLFM1, PLCB1, SEC22A, GADD45A, ZNF20, RPA2, ZNF512, RAB11FIP1, PKD1L1, ZNF555, MAP7D2, IGLON5, FAM234B, HOXA4, SMNDC1, TMEM168, FCRL4, RGS1, ZNF527,
CUL3, ITPR1, ITPR2, GCNT2, SMARCC1, ZNF831, NAIP, RBMS1, VWA3A, GPR88, SMCP, MBD1, FAM168B, SLC25A17, BDKRB2, ZFR2, TMEM18, DMRT2, MAGEH1, NIPAL4, SIAH1, P2RY12, KLF9, PRKAB2, DNAJC3,
SLC22A7, XYLT2, EPAS1, NHS, NXPH1, CPSF2, ERC1, FGF18, SHLD2, ZNF212, ARHGAP20, LIMA1, F7, RECK, BRINP1, HES2, MCMBP, TMEM87B, BRAF, ZNF287, SDHAF3, CEP44, SDC2, NCAPH, FOCAD,
PLA2G15, PKM, UTP25, USP4, USH2A, MMP8, KNSTRN, DTX4, TCF15, FBLN1, TFEC, PRR15, GOLT1B, FAS, TMEM154, CEP19, USP53, SLC67A2, BHMT, DOK5, MMP13, RAD51B, SLC41A2, DUSP6, KCNJ15,
GPR108, PIN4, GRIN2B, WWTR1, LSM8, ARRDC2, RNF145, SKA2, OSBP, FMNL3, TMEM50B, SLC31A2, KCTD20, FEZ2, CDKL2, PCDH19, TMTC3, CLIC2, UPRT, CYBB, NOL4, MEF2C, PRXL2C, IFNA4, RAB6A,
SERF2, IRF4, KRT73, GLUD2, DCAF4L1, RECQL, EIF2AK3, OXTR, RCBTB2, VEZT, DDB1, SNX19, VPS13A, SLC28A1, RPS6KB1, LINC01600, CCDC172, MCFD2, AKAP6, RNF14, RAB32, TAF11, OAS2, STARD7, KLHL24,
ARFGEF3, MFAP5, MATCAP2, KLK10, AS3MT, MTERF1, PPIE, TNFSF15, VEPH1, FAM120B, PCDHB7, KCNJ1, RORB, CHIT1, HEPH, GCFC2, CRX, MBOAT1, SPHKAP, ZNF257, SETD5, NDUFAF5, CCDC134, EVA1C, ZBTB8A,
FRG2C, SLC18A1, MIP, EDF1, PHKG2, PDK4, CNNM2, HRH4, NIPSNAP1, TAP2, MAPDA, TRMT9B, CSNK1A1L, TRIM33, ZNF410, CSNK1A1, AGR2, ZNF680, MMD, PPM1J, NAA11, NIPA2, PRRG1, PLXNA1, TMEM25,
SEPTIN4, FERRY3, ZNF765, ZNF331, POU6F1, DCAF1, CDSN, FMNL2, RICTOR, ADAMTS6, COLEC11, RHBDD1, PPP4C
